Organism: Homo sapiens
Source: ChEA3 tissue library, lymphatic
Content: genes co-expressed with the factor in samples of this tissue

Co-expressed genes (300):
HOXB5, GAPDH, AK2, STYK1, CDCP1, PGD, HM13, DDIT4L, PGAM1, PKM, CYP26A1, CCNA1, DHCR7, YARS1, GZMA, CRISPLD1, FTH1, EBP, ENO1, FKBP1B, WARS1, LTA, CASP7, IVNS1ABP, HOXA11,
PSAT1, SARS1, BHLHE40, SFTPD, KIAA1217, SERPINB8, COMT, GAPDHP71, ALDOA, RALB, EIF4EBP1, TPI1P3, APOL2, MAD2L2, GAPDHP23, LHX1, GAPDHP27, CSF2RB, HAVCR2, PGDP1, CD274, MRPL37, CCR1, ERI1, TUBG1,
TM6SF1, HOXB9, AGTRAP, PSMD11, HROB, TPI1, CCL1, AC011513.3, PPME1, SNX18P7, GZMB, CSTF2, THAP10, PTGER3, IL33R, GOLGA8IP, APBB2, TGM5, ETV3L, FTH1P4, LIMK2, FBXO6, RRM2, P4HA1, SLAMF7,
PIGT, ADORA2B, ARHGAP40, IL31RA, FAR2, CEP15, ADGRG3, RP11-686D22.7, DHFRP1, GAPDHP74, GLB1, CCDC74A, NKG7, BAK1, COXFA4L3, MUCL1, SLC1A5, GAPDHP69, C14orf39, BCL2L1, RTN3, NDFIP2, MORN2, KPNA2, MTHFD2,
HS6ST2, GPAT3, GDE1, IFNG, DPP4, FTH1P5, IL2RB, ARHGEF33, FADS1, RHEBL1, SLFN12, TRIP13, CDC6, ERG28, RP11-686D22.3, ERMP1, ALOX5AP, PSMD14, AK4P1, PDIA3, GBA1, CIMIP2B, PAK1, CCL3, PSAT1P1,
TXLNA, PSMB2, TFG, HYAL3, SHMT2, FKBP1C, SIX1, RP11-149F8.3, GYG1, GPI, FRMD4B, POC1A, TCN2, ARF1, CCDC74B, EPS8L1, DNAJB11, RP11-191A15.1, NLRP2, AURKA, S100A11, PGK1, GPR84, LDHA, DNAAF3,
PLIN2, MIEN1, PORCN, RPN1, NKIRAS2, CD86, ISOC1, SURF4, FTH1P21, LRRC42, KLRC1, LSM12P1, B4GALNT1, ACAT2, GYS1, STIL, BMS1P15, HMGB1P23, TARS1, STIP1, NUDT5, PKMP5, GARS1, TRIB3, SLC16A3,
PLAA, TK1, LDHAP7, PPIL1, COPB2, NRSN2, PTTG1, CEACAM5, NOP56P1, PIGS, RIBC2, OTX1, RP11-114F3.2, GAPDHP32, VDAC1, MALL, RP4-592A1.2, LGALS1, ALAS1, PSMG1, CEACAM7, SFXN1, CA13, CEACAM6, P4HA2,
FOXR1, RP11-298A10.2, SERPINB3, KIFBP, GMNC, E2F7, LYZL1, TLCD3A, NCEH1, GRB7, ADIPOR1, MCIDAS, HMSD, DPAGT1, GAPDHP65, NCAM1, LYPD2, TSPAN1, MUC4, AQP5, PLEKHS1, KIR3DL3, SLC4A11, SMCO4, CDC123,
CHAC1, NCDN, PFKP, SCGB1A1, GOT2P2, ERBB2, CAPN13, BASP1P1, ANXA2P3, FTLP3, SLPI, BPIFA1, GPRC5A, ENO1P1, PCYT1A, APOL1, ACTBP14, PGAP3, CDH20, SDC4, RNF157, BGLAP, PGBD1, EGLN3, CYP2S1,
POLE2, TM9SF1, TPM4, WFDC2, RP1-140J1.4, CETN4P, RP11-64K7.1, IRAK2, MELK, GJB3, GLRXP3, RAN, AL590762.6, GAPDHP21, PKMP2, MSMO1, MRPS6, DPYSL2, RP11-500M8.7, TIMM23, LACC1, LOC102723475, DNM1P34, SMPD4, PALM2AKAP2,
DUX4L37, AUNIP, LDHAP3, GALNT4, PSMA1, SERPINB4, LCN2, FTH1P23, RPN2, MARS1, GSTT2, SV2A, VCF1, FUCA2, GYG1P1, S100A2, GOLGA8Q, NABP2, SLC25A44, ANTXR2, LSM12, IGFL1P1, NCSTN, ERO1A, TANK

Transcription factor: HOXB6 (homeobox B6)
